# adsl

Organism: Homo sapiens
Source: Harmonizome dataset GeneRIF Biological Term Annotations
Set type: biological term
Association: gene-biological term associations from literature-supported statements describing functions of genes
Measurement: association by literature curation

adenylosuccinate lyase. Adenylsuccinate lyase is involved in both de novo synthesis of purines and formation of adenosine monophosphate from inosine monophosphate. It catalyzes two reactions in AMP biosynthesis: the removal of a fumarate from succinylaminoimidazole carboxamide (SAICA) ribotide to give aminoimidazole carboxamide ribotide (AICA) and removal of fumarate from adenylosuccinate to give AMP. Adenylosuccinase deficiency results in succinylpurinemic autism, psychomotor retardation, and , in some cases, growth retardation associated with muscle wasting and epilepsy. Two transcript variants encoding different isoforms have been found for this gene. [provided by RefSeq, Jul 2008] (NCBI Entrez Gene Database, 158)

Genes (2):
- ADSL (adenylosuccinate lyase)
- GABPB1 (GA binding protein transcription factor subunit beta 1)
